ATP-dependent activity, acting on DNA
Drosophila melanogaster, Gene Ontology annotations

Catalytic activity that acts to modify DNA, driven by ATP hydrolysis.

Identifier: GO:0008094
Synonyms: adenosinetriphosphatase (DNA-dependent); ATPase activity, acting on DNA; ATPase, acting on DNA; DNA dependent ATPase activity; DNA-dependent adenosinetriphosphatase activity; DNA-dependent ATPase activity
Parent terms: is a catalytic activity, acting on DNA; is a ATP-dependent activity
Child terms with annotated genes: DNA helicase activity (31); DNA clamp loader activity (7); DNA topoisomerase type II (double strand cut, ATP-hydrolyzing) activity (2); DNA translocase activity (2); DNA/RNA helicase activity (2); ATP-dependent DNA/DNA annealing activity (2); DNA clamp unloader activity (1); ATP-dependent chromatin remodeler activity (16); ATP-dependent DNA damage sensor activity (8)
Aspect: molecular function
Evidence codes: IBA biological aspect of ancestor; IDA direct assay; IEA electronic annotation; IGI genetic interaction; ISS sequence or structural similarity; NAS non-traceable author statement; TAS traceable author statement

Genes annotated directly (12):
- CG10445 (uncharacterized protein): enables, ISS; IBA
- dom (domino): enables, ISS PMID:11262242
- Iswi (Imitation SWI): enables, IDA PMID:12192034; IDA PMID:9303316; IGI with FB:FBgn0001199 PMID:9303316; IGI with FB:FBgn0001200 PMID:9303316
- kis (kismet): enables, ISS PMID:18378692
- lds (lodestar): enables, IDA PMID:9452510; IBA; IEA
- pont (pontin): enables, IEA
- Rad51D (Rad51 recombinase D): enables, IBA
- rec (recombination-defective): enables, TAS PMID:10872463
- rept (reptin): enables, IEA
- RfC38 (Replication factor C 38kD subunit): enables, IEA
- spn-A (spindle A): enables, IEA; IBA
- spn-D (spindle D): enables, IBA

Genes annotated directly: enables, ISS (4):
- brm (brahma)
- Ino80 (INO80 complex subunit)
- Ku80 (Ku80)
- RecQ4 (RecQ4 helicase)

Complexes and other annotated entities (4):
- Brahma SWI/SNF ATP-dependent chromatin remodeling complex: enables, NAS PMID:33232675
- Mi2/NuRD nucleosome remodeling and deacetylase complex: enables, NAS PMID:27117189
- Polybromo-containing BRAHMA associated proteins complex: enables, NAS PMID:33799739
- INO80 chromatin remodeling complex: enables, NAS PMID:16618800

Further genes annotated to more specific terms (50):
Marcal1, Msh6, PolQ, Fancm, Xpd, Suv3, Chd3, CG8142, Mcm3, Mcm2, Hel89B, Blm, Irbp, Gnf1, XNP, Rhau, Mi-2, CG4049, Mcm7, Top2, RfC4, mei-W68, spn-B, Rad17, RfC3,
obe, elg1, Rtel1, RecQ5, Dna2, okr, mle, mus301, spel1, hay, Mcm6, mtDNA-helicase, CG7376, Etl1, CG11403, Upf1, Pms2, Ddx1, Chd1, Mlh1, rin, dpa, Pif1, cutlet, Mcm5
